# hereditary spastic paraplegia 93

Organism: Danio rerio
Source: Alliance of Genome Resources disease annotations
Evidence codes: IEA electronic annotation

A hereditary spastic paraplegia that has material basis in homozygous or compound heterozygous mutation in the NFU1 gene on chromosome 2p13.

Associated genes (2):
- nfu1 (NFU1 iron-sulfur cluster scaffold homolog (S. cerevisiae)): implicated via orthology, IEA based on NFU1 (Hsa)
- zgc:110319 (zgc:110319): implicated via orthology, IEA based on NFU1 (Hsa)

Identifier: DOID:0070645
Synonyms: autosomal recessive spastic paraplegia 93; SPG93
Parent terms: is a autosomal recessive disease; is a hereditary spastic paraplegia
